Organism: Drosophila melanogaster
Source: FlyBase phenotype annotations (phenotypic class, or the anatomical structure affected)

Genes whose perturbation gives this phenotype (5):
- Spt5 (Spt5): Spt5<Δ> (decreased number, somatic clone) PMID:39445331
- spt4 (spt4): spt4<Δ> (decreased number, somatic clone) PMID:39445331
- Pen (Pendulin): Pen<mbmB> (decreased number) PMID:31965871
- mamo (maternal gene required for meiosis): mamo<as> (P-stage, somatic clone) PMID:38906235
- Sema1a (Semaphorin 1a): Sema1a<k13702> (P-stage) PMID:38906235

Further genes annotated to more specific terms (16):
AGO1, Atx2, bsk, Cul1, Dcr-1, drosha, FoxP, fuss, Hr39, Hr51, Nmnat, orion, pasha, plum, Strip, Wnt5

Phenotype: adult Kenyon cell
Kenyon cell of the adult mushroom body. It has its soma in the mushroom body cell body rind (above the calyx) and has dendrites in the main calyx and/or an accessory calyx (Lee et al., 1999; Aso et al., 2014). There are three main subtypes that project their axons to the gamma lobe, the alpha and beta lobes, and the alpha' and beta' lobes (Lee et al., 1999; Aso et al., 2014). All three subtypes are cholinergic (Barnstedt et al., 2016; Croset et al., 2018). In the pedunculus, the Kenyon cell axons are organized by birth order, with gamma neuron axons more peripheral and the last-born (alpha/beta) neurons in the center (Li et al., 2020). There are close to 2000 Kenyon cells per adult mushroom body (Li et al., 2020).
Identifier: FBbt:00049825
Synonyms: adult KC; KC
Parent terms: is a supraesophageal ganglion neuron; is a Kenyon cell; is a adult cholinergic neuron; is a adult central brain intrinsic neuron; is a adult MBp lineage neuron; part of adult brain
Child terms with annotated genes: adult gamma Kenyon cell (2); alpha/beta Kenyon cell (15)
